Organism: Homo sapiens
Source: Harmonizome dataset DISEASES Text-mining Gene-Disease Association Evidence Scores
Set type: disease
Association: gene-disease associations from automated text-mining of biomedical literature
Measurement: association by text-mining

Genes (58):
DSPP, COL1A2, COL1A1, CRTAP, FKBP10, P3H1, DMP1, ENAM, MEPE, MMP20, IBSP, MEP1B, MSX1, AMELX, HRAS, KLK4, AMBN, DLX3, MEP1A, SENP6, MMP25, AXIN2, TUFT1, PPIB, PAX9,
SERPINH1, SPP1, SMPD3, AMELY, MIB2, FGF5, GC, MMP16, TRPS1, BGN, TNC, SERPINF1, BMP1, COL2A1, CHMP2A, DCN, WNT10A, SBDS, MNX1, HES5, UROS, MSX2, SP7, FDPS, ADAMTS4,
ALPL, BMP4, LAMA2, COMP, FN1, SPARC, ALPG, ALPP

Gene set: dentinogenesis imperfecta
OMIM mapping confirmed by DO. [SN]. (Human Disease Ontology, DOID_4154)
